# 15790403-Table1

Organism: Homo sapiens
Source: Harmonizome dataset GeneSigDB Published Gene Signatures
Set type: PubMedID
Association: gene-PubMedID associations by PubMedID of publication reporting gene signature
Measurement: association by data aggregation

Genes (11):
ROM1, UAP1, ACSL1, RARB, SNAP25, CCNG2, H2BC21, SPINT2, MME, CD9, MYO6

Study: PMID:15790403
Link: http://genesigdb.org/genesigdb/signaturedetail.jsp?signatureId=15790403-Table1
